# abnormal myeloblast morphology/development

Organism: Mus musculus (genes given as human orthologs)
Source: Harmonizome dataset MPO Gene-Phenotype Associations
Set type: phenotype
Association: gene-phenotype associations from phenotyping studies of knockout mice
Measurement: association by various assays depending on phenotype

any structural anomaly of the cells found in the bone marrow that give rise to the granulocyte line of blood cells (Mammalian Phenotype Ontology, MP_0002414)

Genes (113):
PLSCR1, SLC35C1, LYST, KMT2E, CCR2, LGALS3, NOS2, MIF, EP300, FOXP3, ITGB7, LBR, SH2B3, IL13, SHARPIN, LYN, BACH2, SPRED1, TRIB1, TOMM5, ATP6V0A1, CHRNA7, THBS1, FOXN1, HCK,
MYB, GATA1, GADD45A, FUT4, SELP, MIR223, IKZF1, PIK3CG, MAP3K14, SENP1, CBFB, HHEX, EPX, ATP7B, SELPLG, ARID4A, RIOX2, CBL, SIGLEC8, IL4R, CCR4, ITGAL, IL5RA, FGF2, GPC2,
GALC, IL21R, NQO1, BMAL1, FZD9, MECOM, PRG2, CCR3, BHLHE41, ITGB2, LTB4R, ABCB1, IL1R1, RELB, MMP9, PRKDC, PTGDR2, IL13RA1, REL, ICAM1, CSF1R, SOCS1, TBK1, ALOX15, CSF3R,
CCL11, GFI1, IL4, ARHGEF5, TET2, IL33, LAIR1, KISS1R, CTSE, CEBPE, SPI1, GALNT1, IL25, IL5, FAS, GNAI2, BCL6, CHRNB2, CD34, KIT, IL17RB, CPA3, ITGAM, C3AR1, RB1,
INPP5D, LAT, RAG1, GIT2, LIF, IL33R, CSF2RB, GPRC5C, CISH, ABCG1, PLA2G10, ACVR2A, FCER1A

Link: http://www.informatics.jax.org/searches/Phat.cgi?id=MP:0002414
